GO term: microvillus assembly
Species: Danio rerio
Database: Gene Ontology annotations
Description: Formation of a microvillus, a thin cylindrical membrane-covered projection on the surface of a cell.
Identifier: GO:0030033
Parent terms: is a microvillus organization; is a plasma membrane bounded cell projection assembly
Aspect: biological process
Evidence codes: IMP mutant phenotype

Genes annotated directly (1):
- pam (peptidylglycine alpha-amidating monooxygenase): acts upstream of or within, IMP PMID:29540787
